Phenotype: cell shape: abnormal (hydroxyurea)
Species: Saccharomyces cerevisiae S288C
Database: Saccharomyces Genome Database phenotype annotations
Parent terms: is a cell shape: abnormal

Genes whose perturbation gives this phenotype (9):
- EDE1 (Ede1p): null, homozygous diploid, HU-induced filamentous growth, chains of round or oval cells indicating defects in cell elongation PMID:16240455
- VRP1 (Vrp1p): null, homozygous diploid, HU-induced filamentous growth, chains of round or oval cells indicating defects in cell elongation PMID:16240455
- BUD2 (GTPase-activating protein BUD2): null, homozygous diploid, HU-induced filamentous growth PMID:16240455
- SHE4 (She4p): null, homozygous diploid, HU-induced filamentous growth, chains of round or oval cells indicating defects in cell elongation PMID:16240455
- RSR1 (Ras family GTPase RSR1): null, homozygous diploid, HU-induced filamentous growth PMID:16240455
- SRV2 (adenylate cyclase-binding protein): null, homozygous diploid, HU-induced filamentous growth, chains of round or oval cells indicating defects in cell elongation PMID:16240455
- RVS161 (amphiphysin-like protein RVS161): null, homozygous diploid, HU-induced filamentous growth, chains of round or oval cells indicating defects in cell elongation PMID:16240455
- SLA1 (cytoskeletal protein-binding protein SLA1): null, homozygous diploid, HU-induced filamentous growth, chains of round or oval cells indicating defects in cell elongation PMID:16240455
- BNI1 (formin BNI1): null, homozygous diploid, HU-induced filamentous growth PMID:16240455
